Organism: Candida parapsilosis CDC317
Source: Gene Ontology annotations
Aspect: biological process
Evidence codes: IEA electronic annotation

Genes annotated directly (1):
- TFB3 (TFIIH/NER complex subunit): acts upstream of or within, IEA

GO term: positive regulation of cyclin-dependent protein serine/threonine kinase activity
Any process that activates or increases the frequency, rate or extent of CDK activity.
Identifier: GO:0045737
Parent terms: is a regulation of cyclin-dependent protein serine/threonine kinase activity; is a positive regulation of cell cycle; is a positive regulation of protein serine/threonine kinase activity; is a positive regulation of cyclin-dependent protein kinase activity
